# PPP2R5A

Organism: Homo sapiens
Source: miEAA, NPInter mature

microRNAs (12):
hsa-miR-3126-3p, hsa-miR-450b-3p, hsa-miR-549a-3p, hsa-miR-4292, hsa-miR-301a-3p, hsa-miR-1291, hsa-miR-1224-3p, hsa-miR-197-3p, hsa-miR-34c-3p, hsa-miR-3169, hsa-miR-4318, hsa-miR-454-3p
